orexin receptor activity (GO:0016499)
Homo sapiens, miEAA, GO Annotations indirect mature

microRNAs (1):
- hsa-miR-335-5p
